# geranyl diphosphate biosynthetic process

Organism: Saccharomyces cerevisiae S288C
Source: Gene Ontology annotations
Aspect: biological process
Evidence codes: IEA electronic annotation

The chemical reactions and pathways resulting in the formation of geranyl diphosphate.

Genes annotated directly (2):
- BTS1 (farnesyltranstransferase): involved in, IEA
- ERG20 (bifunctional (2E,6E)-farnesyl diphosphate synthase/dimethylallyltranstransferase): involved in, IEA

Identifier: GO:0033384
Synonyms: geranyl diphosphate anabolism; geranyl diphosphate biosynthesis; geranyl diphosphate formation; geranyl diphosphate synthesis; geranyldiphosphate biosynthetic process
Parent terms: is a phospholipid biosynthetic process; is a terpenoid biosynthetic process; is a geranyl diphosphate metabolic process
